Organism: Homo sapiens
Source: Harmonizome dataset GO Biological Process Annotations 2023
Set type: biological process
Association: gene-biological process associations from curated gene annotations
Measurement: association by literature curation

Genes (18):
ARHGEF4, DNM3, EZR, FGD1, FGD3, FGD4, FGD5, FGD6, FMNL3, MRAP, PPP1R9B, RAB17, S1PR2, SPAG6, SPATA13, SPEF1, SRGAP3, VSTM5

Set: filopodium assembly
The assembly of a filopodium, a thin, stiff protrusion extended by the leading edge of a motile cell such as a crawling fibroblast or amoeba, or an axonal growth cone. (Gene Ontology, GO_0046847)
Link: http://amigo.geneontology.org/amigo/term/GO_0046847
